# GOBP_INTRA_GOLGI_VESICLE_MEDIATED_TRANSPORT

Organism: Mus musculus
Source: MSigDB 2026.2.Mm, GO biological process

intra-Golgi vesicle-mediated transport

Members (31):
Rab6a, Trappc3, Cog6, Cog5, Cog4, Golga5, Vti1b, Dop1a, Rab6b, Cux1, Cog2, Cog7, Trappc9, Copb2, Ykt6, Copg2, Trappc10, Dop1b, Trappc3l, Nsf, Copz1, Copb1, Copz2, Gosr2, Cog8,
Cog1, Cog3, Gosr1, Gabarapl2, Rab33b, Vti1a

Exact source: GO:0006891
